Organism: Homo sapiens
Source: Harmonizome dataset PFOCR Pathway Figure Associations 2024
Set type: pathway
Association: protein-pathway associations extracted from figures in published literature
Measurement: association by literature curation

Genes (7):
- NLRP3 (NLR family pyrin domain containing 3)
- NOD1 (nucleotide binding oligomerization domain containing 1)
- NOD2 (nucleotide binding oligomerization domain containing 2)
- RIPK2 (receptor interacting serine/threonine kinase 2)
- TAB1 (TGF-beta activated kinase 1 (MAP3K7) binding protein 1)
- TRAF6 (TNF receptor associated factor 6)
- TXNIP (thioredoxin interacting protein)

Gene list: PMC11117976__F1
TLR and NOD receptor-mediated immune response (Pathway Figure Optical Character Recognition, )
Study: PMC11117976
Link: https://pfocr.wikipathways.org/figures/PMC11117976__F1.html
